# GOBP_RESPONSE_TO_HYPEROXIA

Organism: Homo sapiens
Source: MSigDB 2026.2.Hs, GO biological process

response to hyperoxia

Members (16):
- MT-ATP6 (mitochondrially encoded ATP synthase 6)
- CYP1A1 (cytochrome P450 family 1 subfamily A member 1)
- COL1A1 (collagen type I alpha 1 chain)
- SLC7A5 (solute carrier family 7 member 5)
- KCNA5 (potassium voltage-gated channel subfamily A member 5)
- ATG7 (autophagy related 7)
- CAV1 (caveolin 1)
- MMP2 (matrix metallopeptidase 2)
- FOXO1 (forkhead box O1)
- CAT (catalase)
- NAPA (NSF attachment protein alpha)
- POLB (DNA polymerase beta)
- EPO (erythropoietin)
- BNIP3 (BCL2 interacting protein 3)
- FAS (Fas cell surface death receptor)
- TXNRD2 (thioredoxin reductase 2)

Exact source: GO:0055093
